Organism: Homo sapiens
Source: Enrichr library lncHUB lncRNA Co-Expression
Set type: genes whose expression correlates most with the named gene across public RNA-seq samples
Resource: https://amp.pharm.mssm.edu/lnchub/

Genes (100):
BOC, GSC, DLX5, LOXHD1, PRR29, EBF2, HSPA12B, ITM2A, CC2D1B, NUP107, RBP7, CZIB, ROBO3, APCDD1, PPM1D, EIF3F, TSFM, RANGRF, CDK4, TIE1, RAB3IL1, GPIHBP1, CFAP44, ZFYVE9, SERTM1,
RCN1, BTF3L4, OR5H15, ZNF133, OLFML1, PRPF38A, ICAM2, COL6A6, EBF3, LRRC10, STRADA, DMRTA2, SRPX, MSX2, TXNDC12, TBC1D30, CD36, DLX6, HOXD9, PGGT1B, AP3S1, GPX7, RAD51C, LAMA4, CYP27B1,
SLC35E3, GAD1, EEF1AKMT3, MYH7B, ATG12, OBP2B, OS9, MDM2, CD248, DKK4, MARCHF9, SKA2, PLAC9, TLK2, UIMC1, VGLL1, TWIST2, BMPER, LGALS16, MRC2, METTL1, TICAM2, LGALS12, MAP3K3, CDKN2C,
WFS1, IGF2, OR5H14, ADAMTS18, SP5, ANGPT4, LHX8, ERVMER34-1, SLC25A35, KANK4, KCTD8, B3GLCT, LPL, ROR1, ADRA1D, PTX3, CAPN6, RASL11B, MEST, BCL9, ARK2C, CD300LG, ZNF346, TSPAN31, ZNF781

Gene set: LINC02231
